Gene list: Downregulation of SMAD2/3:SMAD4 transcriptional activity
Species: Homo sapiens
Database: Harmonizome dataset Reactome Pathways
Link: http://www.reactome.org/PathwayBrowser/#/R-HSA-2173795
Set type: pathway
Association: protein-pathway associations from curated pathways
Measurement: association by literature curation

Genes (23):
NEDD4L UBB SKI NCOR2 NCOR1 RPS27A UBA52 PPM1A UBC RNF111 SKIL USP9X UBE2D3 PARP1 TGIF1 TRIM33 UBE2D1 HDAC1 SMURF2 TGIF2 SMAD4 SMAD3 SMAD2
